microRNA set: HIST1H4E
Species: Homo sapiens
Database: miEAA, NPInter precursor

microRNAs (2):
- hsa-mir-598
- hsa-mir-26a-1
